Gene set: Piriform-amygdalar area, molecular layer
Species: Mus musculus
Database: Enrichr library Allen Brain Atlas
Set type: genes expressed above or below the brain average in a brain structure
Resource: http://www.brain-map.org/

Up-regulated or higher (301):
Pcgf5 Abcg8 Asb17 Erlin2 C19ORF25 S100a5 St14 Fndc7 Efna1 Cdhr5 Tas2r139 Melk Mrps18c Mmp12 Ush1c Ak8 Nans Qtrt1 Sirt6 COMMD3-BMI1 Saa1 Exosc10 Gnat3 Zbtb48 Vil1
Sstr5 Slc52a2 Lrat Gcc2 Agtr1a Ppm1j Rhbdd1 Il24 Traf1 Ucma Hoxd1 Fanci Tmem40 Coch Cxcr5 Trmt2a Crisp2 Slco2b1 Acvr1c Cables1 Acvr2a Arhgap23 Ccnb1 Ptx3 Baz1a
Ttll3 Patz1 APOBEC3B Pdzrn3 Kctd18 Msc Nrtn Tmem168 Gins3 Lat2 Lpcat3 Alkbh2 Fyco1 Klf5 Cd96 Erich1 Sult6b1 Map4k1 Sec22a Emp3 Scgb3a2 Klk12 Lim2 Nt5dc2 Nol11
Cmpk1 Lat Mmp3 Garin5a Pak3 Gsg1l Tssk2 Ccdc148 Fsd2 Mdc1 Dna2 Prex1 Lsg1 Crispld1 Myh3 Sbsn Syt17 Epha6 Ints9 Rcc1l Cryba1 KIAA0020 Camk1d Xkr8 Btn1a1
Abca8b Ubiad1 Myo5b Trmt5 Slc19a3 S1pr4 ZNF280B Epha3 Slc35a4 Ciao3 Spaca1 Hhat Gzma Adamts18 Cbl Gpa33 Lipt2 Palmd Filip1 Pcdhb1 Fut4 Ckap2 Aldh18a1 Nlk Prkab1
Pcsk9 Col7a1 Ribc2 Ier3ip1 Cd274 Eml6 Dusp4 Slitrk5 Pias3 Fasl Rnf144b Padi4 Cep72 Atoh8 Ift122 Sele Nars2 Ccn1 Heyl Tfap2b Sertad3 Slc26a2 Aasdh Shpk Il1rapl1
Rfx3 C2ORF68 Hsd17b14 Prr12 Eloc Crtap Prkcz Themis Phf7 Commd2 Marveld3 Nipsnap3a Mov10 Agrp Fbxo16 Mettl13 Ndufaf3 Itgb8 Pibf1 Ccdc54 Rhou Wbp2nl Nudt6 Timm17b Fance
Echdc2 Tyrobp A1cf Snx12 Adamts12 Bmp3 Apob Asf1b Cimap1d Elmo3 Ccny Efna2 Antxr2 Smpdl3b Shmt2 Gipc1 Bnip2 Wdr18 Unc5d Mtmr12 Vangl2 C1ORF100 Med30 Xrn1 Orc6
Nek2 C4ORF22 Elk3 Lgals3 Phtf2 Terf1 Nkain2 Irgm1 Eif2b2 Plk5 Rtl3 Marcksl1 Rrad Krcc1 Dnajb13 Prr3 Cdon Neurl1a Ralgps2 Cenatac Bdkrb2 Kng1 Zcchc3 Bdkrb1 Plxnd1
Ppox Gpr3 Rps13 Unc119 Tas2r142-ps5 Upb1 Slc6a12 Ggt1 Ankrd49 Slc2a10 Chek1 Tstd1 C11ORF54 Slc25a35 C12ORF66 Plcz1 Cenpt Pid1 Cyp1a2 Cnga2 Yju2 R3hdm1 Entr1 Poll Pax9
Chchd6 Septin6 Fam178b Pwp1 Rasgef1a Smoc2 Sox18 Zfp474 Meig1 C7ORF34 Ubl4a Lrrc42 Npbwr1 Cldn19 Rtn4rl1 Rprm Erf Podnl1 C11ORF85 Gramd4 Tas1r2 Clec10a Ccdc39 Usp10 Plxdc1
Cav1 Tex101 Cadm2 Vma22 HIST1H2BI Ltk Ube2q1 Ccr8 Lyplal1 Trip13 Ffar2 INS Rnase13 Mageb16 Nup43 Pawr Tff3 Xrcc3 Vamp4 Sectm1b Grxcr2 Ypel1 C17ORF50 Apln Rab23
Otulinl

Down-regulated or lower (300):
6430548M08Rik Aars1 Aatk Abhd14a Acad9 Acadm Ache Aco2 Acsl3 Acsl6 Acta2 Adck5 Adgre5 Aldh2 Aldh3a1 Ankrd24 Anln Anxa5 Arfgef2 Arhgef1 Arhgef10l Arrdc1 Aspa Atp1b1 Atp1b3
Atp5f1a Atp6v1a Atxn2l Bbc3 Bclaf1 Bmf Btf3l4 C1galt1c1 C1ORF50 C20ORF196 Cacna2d2 Capns1 Ccdc146 Ccl1 Cct8 Cdc50a Cenpf Cenpo Chat Chchd10 Chchd3 Ciz1 Cldn11 Cldn5 Clic4
Cmc1 Cmpk2 Cntnap2 Col11a2 Col18a1 Copa Cox7b Cpeb2 Cpne3 Cs Csk Csrp1 Cst3 Ctps1 Cyb5d1 Cyp27a1 Daam1 Dbr1 Dcdc2a Ddr1 Ddrgk1 Deptor Dlat Dmap1 Dnajc11
Dnajc15 Dnajc5b E2f1 Eeig1 Eif2s2 Eif3e Eif3h Eif4a2 Emb Eno2 Enpp2 Esam Evi2a Fbxo3 Fbxw5 Fgf14 Fkbp4 Flvcr2 Fnbp1 Fosl1 Ghitm Cycs Gnas Gpank1 Gpr37l1
Gstz1 Gys2 H2bc4 Hadha Hadhb Hapln4 Hes7 Hlx HMP19 Hoxa5 Hp1bp3 Hpf1 Hsp90ab1 Hsp90b1 Hspa4 Hspa8 Idh1 Idh3b Idh3g Ift27 Ik Il1b Il1f10 Il1rn Immp2l
ISY1-RAB43 Kansl1 Kars1 Kctd8 KIAA1244 Kif13a Kif5a Klc1 Klf7 Klhdc8a Klk6 Ldb1 Leprot Lingo4 Lmo4 Lpar1 Lpin1 Lsm14a Lynx1 Fez1 Maged1 Magohb Map1lc3b Map2k4 Map2k6
Mbnl1 Mcub Metap1d Mid2 Mlph Mobp Mocs2 Mppe1 Mrgpre Mrpl51 Mrps15 Nars1 Nbeal2 Nde1 Ndor1 Ndrg1 Nenf Neurog3 Nfasc Nktr Noxa1 Npc1 Npdc1 Nr5a1 Nsun3
Nudcd1 Nudt18 Obi1 Opalin Optc Or52b4 Or52l1 Otx1 P3h4 Pacc1 Pcbd1 Pcdhgc4 Pcgf2 Pcyt2 Pde6b Pes1 Pex16 Pex5l Pfdn2 Pfdn5 Pfkm Phactr4 Phf1 Pias2 Pkp3
Plaat1 Plekhb2 Pllp Plp1 Plpp7 Plscr3 Pnn Pnpla6 Pold1 Ppp2r3a Mbp Prom1 Psat1 Pstpip2 Pym1 Qki Rabac1 Ralgds Rbm15b Rbm4 Resp18 Rftn1 Rnf111 Rnf112 Rnf128
Rnf13 Rpl7 Rrp12 Sacm1l Samd3 Sc5d Scaf11 Scarb2 Scnm1 Sec24c Sec61b Selenop Sirt2 Slc23a2 Slc25a34 Slc27a4 Slc28a3 Slc38a2 Snapc3 Snapc4 Sod1 Sod3 Sparcl1 Spata7 Spop
Sqle Stard5 Stk25 Stk33 Suclg1 Syt15 Tagln3 TAS2R13 Tchp Thy1 Tifab Tle5 Tmed4 Tmem234 Tmt1a Tmtc4 Tnrc6a Tor1aip2 Tpd52l2 Tpi1 Tprkb Tra2b Trim50 Trip4 Tspan3
Ttc7 Ttll9 Ttyh2 Tuba1a Tulp3 Txndc17 Uba3 Ubd Ube2j1 Uckl1 Ushbp1 Vapb Vat1 Vezf1 Wdfy3 Xkr9 Zcrb1 Zfp385a Zfp598 Zfp689 Zfyve27 Zmym5 ZNF449 ZNF726 Zscan22
